PMC4184842 F6
Homo sapiens, Enrichr library PFOCR Pathways 2023

Study: PMC4184842
Set type: genes read from a pathway figure of a published paper
Resource: https://pfocr.wikipathways.org/

Genes (12):
- GRB2 (growth factor receptor bound protein 2)
- HRAS (HRas proto-oncogene, GTPase)
- IL4R (interleukin 4 receptor)
- IRS1 (insulin receptor substrate 1)
- IRS2 (insulin receptor substrate 2)
- JAK1 (Janus kinase 1)
- JAK3 (Janus kinase 3)
- NFKBIA (NFKB inhibitor alpha)
- NFKBIB (NFKB inhibitor beta)
- SOCS1 (suppressor of cytokine signaling 1)
- STAT6 (signal transducer and activator of transcription 6)
- ZAP70 (zeta chain of T cell receptor associated protein kinase 70)
